positive regulation of multicellular organism growth (GO:0040018)
Caenorhabditis elegans, WormEnrichr library GO Biological Process 2018

Set type: genes annotated to a Gene Ontology biological process

Genes (49):
- adt-2 (A disintegrin and metalloproteinase with thrombospondin motifs adt-2;Peptidase M12B domain-containing protein)
- che-2 (WD_REPEATS_REGION domain-containing protein)
- cnnm-1 (Metal transporter cnnm-1)
- daf-2 (Insulin-like receptor subunit beta;Protein kinase domain-containing protein;receptor protein-tyrosine kinase)
- daf-4 (Cell surface receptor daf-4;Serine/threonine-protein kinase receptor;receptor protein serine/threonine kinase)
- dbl-1 (Protein dbl-1)
- dpy-1 (VWFA domain-containing protein)
- dpy-11 (Thioredoxin-related transmembrane protein 1)
- dpy-18 (Prolyl 4-hydroxylase subunit alpha-1)
- drag-1 (Repulsive guidance molecule B homolog drag-1)
- dss-1 (putative 26S proteasome complex subunit dss-1)
- gld-3 (Defective in germ line development protein 3)
- hse-5 (D-glucuronyl C5-epimerase)
- hst-2 (Heparan sulfate 2-O-sulfotransferase hst-2)
- hst-6 (Heparan-sulfate 6-O-sulfotransferase)
- inpp-1 (Inositol polyphosphate-related phosphatase domain-containing protein)
- kin-29 (Serine/threonine-protein kinase kin-29)
- let-653 (Protein let-653)
- lin-35 (Retinoblastoma-like protein homolog lin-35)
- lrp-1 (Low-density lipoprotein receptor-related protein)
- nac-2 (Sodium-dependent high-affinity dicarboxylate transporter 2)
- nhx-2 (Na(+)/H(+) exchanger protein 2)
- pde-2 (putative 3',5'-cyclic phosphodiesterase pde-2)
- pept-1 (Peptide transporter family 1)
- phb-1 (Mitochondrial prohibitin complex protein 1)
- phb-2 (Mitochondrial prohibitin complex protein 2)
- raga-1 (GTP-binding protein)
- rnt-1 (Runt-related transcription factor rnt-1)
- sam-4 (BLOC-1-related complex subunit 5)
- sma-1 (Spectrin beta chain)
- sma-10 (Leucine-rich repeats and immunoglobulin-like domains protein sma-10)
- sma-2 (Dwarfin sma-2;MH2 domain-containing protein)
- sma-3 (Dwarfin sma-3)
- sma-4 (Dwarfin sma-4;MH2 domain-containing protein)
- sma-5 (Mitogen-activated protein kinase sma-5;Protein kinase domain-containing protein)
- sma-6 (Serine/threonine-protein kinase receptor sma-6)
- sma-9 (Transcription factor sma-9)
- spc-1 (Spectrin alpha chain)
- swsn-1 (SANT domain-containing protein;SWI/SNF complex subunit SMARCC2;SWIRM-assoc_1 domain-containing protein)
- tax-6 (Serine/threonine-protein phosphatase 2B catalytic subunit)
- tsp-21 (Tetraspanin-21)
- umps-1 (Orotidine 5'-phosphate decarboxylase)
- unc-10 (Rab-3-interacting molecule unc-10)
- unc-104 (Kinesin-like protein unc-104)
- unc-26 (Synaptojanin)
- unc-40 (Netrin receptor unc-40)
- unc-44 (AO66 ankyrin;Ankyrin-2;Trans-sialidase;UNC-44;ZU5 domain-containing protein)
- unc-53 (Adapter protein unc-53;Calponin-homology (CH) domain-containing protein)
- wdr-23 (DDB1- and CUL4-associated factor 11 homolog)
